# regulation of growth

Organism: Bos taurus
Source: Gene Ontology annotations
Aspect: biological process
Evidence codes: IEA electronic annotation; ISS sequence or structural similarity

Any process that modulates the frequency, rate or extent of the growth of all or part of an organism so that it occurs at its proper speed, either globally or in a specific part of the organism's development.

Genes annotated directly (4):
- SOCS6 (suppressor of cytokine signaling 6): involved in, IEA
- DLL1 (delta like canonical Notch ligand 1): involved in, IEA
- GAP43 (growth associated protein 43): involved in, IEA
- TKT (transketolase): involved in, ISS

Further genes annotated to more specific terms (203):
A0AAF6ZDH4, ABHD17A, ABL1, ACTN3, ACVR1B, ACVRL1, ADAM10, ADAM15, ADAM17, AGR2, AKT1, ALOX15B, ARMC12, ATAD3A, BAP1, BCL6, BMP10, BMPR2, BRCA1, CAPN3, CCDC85B, CDH2, CDKL3, CDKN1A, CDKN1B,
CDKN2A, CDKN2AIP, CDKN2D, CEP43, CGRRF1, CIB1, CPNE9, CREB3, CSF2, CSNK2A1, CXCL16, CYP27B1, DACT3, DCAF1, DCBLD2, DCSTAMP, DCUN1D3, DCUN1D5, DDX49, DERL2, DIP2B, DNM2, DSCAM, DUSP10, DUSP6,
EDN1, EFNA5, EGFR, EIF4G1, EIF4G2, EPHA7, ERBB2, EXOSC2, EXOSC4, EXOSC9, FBP1, FGF2, FHL1, FRZB, FTO, GAS1, GDF15, GDF2, GHR, GHRHR, GJA1, GNAS, HDGFL2, HNF4A, HRG,
HYAL1, HYAL2, IGF1, IGFBP5, IGFBP7, IGFBPL1, ING4, INHBA, IP6K2, ISLR, ISLR2, ITSN2, JADE1, JUP, KAZALD1, KIF14, KIF26A, LAMTOR1, LAMTOR2, LATS1, LATS2, LEP, LIN7A, LIN7B, LIN7C,
MAD2L2, MAP2, MAP3K13, MEF2C, MEGF8, MINAR1, MMP14, MSTN, MT1A, MT2A, MT3, MTNR1A, MTOR, MTPN, MUL1, MYL2, MYOD1, NAIF1, NCBP1, NEDD4L, NIPBL, NME6, NOG, NOTCH1, NUBP1,
OSGIN1, P55942, P55943, PDZD11, PLS1, PLXNA3, PLXNA4, PML, POU4F2, PPARD, PPIB, PPM1F, PPP1R9B, PPT1, PROX1, PSMD10, PTCH2, PTK6, PTPRJ, PTPRS, RACK1, RB1, RBBP7, RERG, RIMS1,
RPTOR, RTN4, SDCBP, SEMA3G, SEMA4D, SEMA7A, SESN2, SFN, SH3BP4, SIN3A, SIX1, SIX4, SLC25A33, SLC44A4, SLC6A4, SLIT2, SMAD3, SMAD7, SMARCA2, SMARCA4, SMO, SOD1, SOX17, SPAAR, SPHK2,
STAT5A, STAT5B, STK11, STK3, SUPV3L1, SYT3, TBX2, TBX20, TGFB1, TGFB2, TP53, TRIM32, TSPYL2, TWF2, UNC13A, URI1, VGLL4, VIM, WFS1, WT1, WWC1, WWC2, YAP1, ZFPM2, ZFYVE27,
ZNF639, ZP3, ZPR1

Identifier: GO:0040008
Parent terms: is a regulation of biological process
Regulates: regulates growth
Child terms with annotated genes: regulation of cell growth (146); cell competition in a multicellular organism (1); negative regulation of growth (88); positive regulation of growth (85); regulation of developmental growth (87)
